positive regulation of miRNA-mediated gene silencing
Canis lupus familiaris, Gene Ontology annotations

A process that activates or increases the frequency, rate or extent of gene silencing by a microRNA (miRNA).

Identifier: GO:2000637
Synonyms: positive regulation of gene silencing by miRNA; positive regulation of microRNA-mediated gene silencing
Parent terms: is a regulation of miRNA-mediated gene silencing; is a positive regulation of post-transcriptional gene silencing by RNA
Regulates: positively regulates miRNA-mediated post-transcriptional gene silencing
Child terms with annotated genes: positive regulation of miRNA processing (4)
Aspect: biological process
Evidence codes: IEA electronic annotation

Genes annotated directly (3):
- PUM2 (pumilio RNA binding family member 2): involved in, IEA
- TIAL1 (TIA1 cytotoxic granule associated RNA binding protein like 1): involved in, IEA
- ZFP36 (ZFP36 ring finger protein): involved in, IEA

Further genes annotated to more specific terms (4):
- BMP4 (bone morphogenetic protein 4)
- TGFB1 (transforming growth factor beta 1)
- DGCR8 (DGCR8 microprocessor complex subunit)
- TRUB1 (TruB pseudouridine synthase family member 1)
